# UPCISCC200

Organism: Homo sapiens
Source: Harmonizome dataset DepMap CRISPR Gene Dependency
Set type: cell line
Association: gene-cell line associations by sensitivity of cell line to gene knockdown
Measurement: relative cell proliferation

Oral Cavity Squamous Cell Carcinoma cell line (Cancer Dependency Map)

Genes (712):
GABRA3 AMOTL1 THSD1 TNKS2 MOSMO MYO1B PRSS35 WHRN DENND3 GNAT2 PRRG2 TG PRXL2C INKA2 ABHD12B MAGEA11 CHRNB1 HFE RETNLB RANBP10 PIP5KL1 SARDH ACTL7A PRPH2 TMEM69
LRRC55 MSH5 FOXH1 STAP1 PBX3 MANSC4 ZFPL1 RIPK2 SLC16A12 CCDC83 CRH USP15 DRC10 GSTM5 OVOL2 TSPYL2 OPN5 CSAD PNMA5 ADAMTS12 DGKZ LHFPL6 DDIT4 JMJD7 SIPA1
PCBP4 RNF6 ZNF185 L1CAM TCF19 NTAN1 ZNF512 KCTD7 ADGRG3 NSMAF FAM78A SYT7 GALNT16 ITIH4 ZMIZ2 NOX4 RIOX2 P2RY6 ZNF80 EVL KLF8 AMMECR1 LHFPL2 PTPRF TCP10L
FOXJ2 ZNF789 SCARB2 PLAAT4 ASXL1 TLR9 SYPL2 SLC2A4 CRYBB3 MORN4 SYT17 FHOD3 DGKD APAF1 ABHD10 PYGM SCTR NPM2 AP1S1 SH3RF1 RFPL3 KIAA0319L DGKH DUSP10 TMEM215
KIF12 USHBP1 TULP3 CD180 CA7 IRF6 C3AR1 KIAA1328 TFF3 SYNGR4 VCAM1 FST NXPH3 MADD PREX2 ARHGAP4 DGAT2L6 HTR7 OGDHL RIPK4 HRH4 TMOD1 MYO5B KIAA1614 SRPK3
PKD1L1 POU6F1 KIF21B VENTX PHKG1 DNMBP NDUFAF2 TTBK1 CIMIP5 RBBP7 HEATR4 TCTN1 TEAD3 SLC67A2 TRAPPC10 CYP2W1 TRIM55 RTN3 GRK2 KCTD1 SQOR NR1I3 MINK1 RARG ANKRD33
C1orf87 RENBP ADARB1 NANS KCTD19 NFE2 SLC30A7 ADGRG7 TTC24 SNAI2 GJB3 CBY2 TMT1B C1QTNF7 BCL2L14 C9orf43 KCNA10 IL10RB TBC1D2 ABCD4 PRLR NEK9 TMEM87B SCMH1 ZFP69B
GBGT1 NUMB ZKSCAN1 NCALD NCR2 SCGB1D1 ZNF169 TP63 SIDT1 KIF5A IMPG2 TMEM87A CCN6 ERF H1-1 ANKRD29 HPS1 RABEPK RETSAT RETREG2 PLCXD2 ZDHHC22 MYL6B GPR142 ZNF510
OTX1 ENPEP SLC25A15 MAP4K2 DHX29 GPR31 GRHL2 AMDHD1 SOX15 SLC9B2 SAMD14 LRRC30 CA8 CDHR3 GIGYF1 GCHFR SFTPB CUX2 DNAJC14 TRIM23 HEBP1 BMERB1 NIPAL3 FANCG GPR68
CREBZF SCN10A POFUT3 MYMK N4BP1 TBX10 KL PLD3 DOCK9 BEGAIN GAPT ALDH3A1 TSHR KHDC3L ABCA4 RTN4RL2 RNF181 CHCHD6 KLC4 TOP6BL OTULINL APOA1 ALKBH3 APOBEC2 GALM
AGFG2 NAA40 TMEM130 CPED1 IL34 USP19 CHRM4 ATP2C2 VPS37B ADGRF3 BAHD1 TM2D3 SLC16A5 ASB10 PTH BDH2 TMEM179B ASIC4 WDPCP OXGR1 WWP2 NFKBIA TLX2 SPINK7 SPATA13
ANKRD61 GALNT6 PITPNM2 ZP3 INCA1 SSR4 CFAP276 TMEM230 CDKL1 WASHC2C HLA-C TRIM54 PTCH2 DPPA2 CTSF SSR1 ZNF696 HAAO LDB3 NDUFA3 PHTF1 C3orf70 TTLL7 ITGA6 FHL2
SH2D3C SWT1 SNX11 CLN3 CA4 IFI35 BIRC2 RBM23 EPB42 EPS15 ZSCAN25 WDR38 ZFP92 TRAF3IP3 CHRM5 MOGAT3 GANC SSR2 FBP2 SYT13 POLM WFDC12 EPS8L3 KCTD5 MS4A8
MIGA2 SETX BLVRA UBASH3A MEGF11 DENND2A CCDC191 GGT7 LPCAT4 SLC9C1 NAB2 PDP2 CHIA LIN37 CLDN7 SERPINF1 RAB33A GRIN2A C15orf62 SPACA4 CEP250 C16orf78 TRIM34 CELF6 SCN8A
ACADS PPDPFL SYT6 RAB3C EML6 RUFY3 TM9SF1 CHST1 TRIT1 ANXA13 OLFML3 RMND5A AWAT2 CNBD2 SORT1 LRIT3 DSCAML1 MDP1 PET117 SPINT1 NECTIN4 RIMKLB SETD1B RPUSD2 PAX4
EPC2 ZDHHC17 RFX1 PHYHIPL C11orf16 POMT1 IL4I1 UNC5CL MPZL3 TSC1 POLH ARID3B RTL9 VAV3 RRP1B NAT8 DRAM2 TNRC6C DGKA TREX2 HSD11B2 ADPRH DPPA5 DAGLA PLP1
KRT78 CA2 ARHGAP31 TULP4 CTRB2 DNAI2 CTHRC1 PSD4 CYP46A1 FBXW2 PKP2 CRYGC FLNB ERBB2 CCDC125 EPPIN MANSC1 MEMO1 CCM2 AK5 PLAC9 P4HA3 RANBP9 SRARP BAIAP2L1
HSF2BP NDUFS4 SAMD15 OR4D6 TCIRG1 GRIP1 SLC22A8 ATP2B4 IL38 MAS1 SNX4 TRABD2B ACSS1 ADAMTS14 MS4A10 ANKRD66 MYL3 TMEM263 RIMBP3 PLTP MDH1B TPM4 VPS37C MBD2 INPP4A
COMMD9 DPP7 TAMALIN TMIGD3 SHBG ERCC8 CHMP4A BTG1 ABHD3 ARHGAP29 XRRA1 MGAM HPDL CC2D1B ZNF385A TNFSF8 DOK1 TSPAN14 MCFD2 SFXN2 FAM135B SLC25A14 ITGA4 DOK2 NECAB3
VILL RAI1 FAM181A MARK2 STARD9 CEP68 AK7 PF4 ELL3 TBL2 BATF2 KRT82 ESRP2 CHRND SPTAN1 CTIF STON2 TUBB2A ANKS4B SMURF1 LRFN2 BSCL2 PDZK1 RBMXL2 OR1D5
KIFC3 HYDIN MAGEA8 FAHD2A CPA1 DBNL COL13A1 TRABD2A BBS1 ETV7 TYRO3 RAB31 ESRRA ZSCAN20 SLC16A9 ST7L DKK1 SETD4 PCSK1 HM13 SLC38A12 PGAM2 HADHB CHI3L2 PHF8
TULP1 PTGER3 MNMIP1 NAT16 BIN3 TACR1 DNAH9 STAT2 CMIP NLGN3 PSME2 CDC25A RNF220 SMIM2 ELF3 SCN1B NDUFV2 PLSCR2 IFT57 KRTAP12-1 RELT RGS22 CCDC82 LMOD3 FABP1
ALDOB RPH3A SLX9 CNTROB IFT172 ABR MAPK15 CYB5D2 OR5A1 EPAS1 FNDC7 MDK CGGBP1 TFAP4 CUEDC2 ANKRD55 SPART FAM120A RAB3IL1 CHRM1 ENSA ITGB2 ARMC12 C6orf141 TMEM94
CFAP92 ACTA2 GGTLC1 TSPOAP1 TREM2 OLFML2A SLC25A30 ESCO1 VASH1 RTL1 ALDH1A1 ELMOD3 TTLL1 ACOT4 NKIRAS2 NEU1 CBX5 ERN2 PLEKHG1 OXER1 KLF12 CST2 RAC3 SLC22A9 CSKMT
SARAF TPGS2 RPS6KA5 ZFAND5 CCDC80 FAM170B ZDHHC24 DDR2 TNNT2 PTOV1 MTMR4 FGF5 NACC1 PRSS50 TAS2R3 TM9SF4 PTPN6 OVGP1 CNTNAP1 OXCT1 NHEJ1 AGO1 FUCA2 NAALADL1 SMURF2
CLVS1 BMF GPR179 TBC1D10C RAB29 ARHGAP33 TERB2 RTKN2 HNRNPF TRAPPC9 LTA TNP2 APOM GGNBP2 CLEC4D CABP4 TRAF2 WASF3 DZIP3 TM2D2 INHBE SLC35B2 MCOLN2 DYNC2I1 ANTXRL
HMCES AIPL1 IQSEC2 EIF4E2 ZNF652 CXCL12 SPIRE1 RRBP1 PSRC1 FAAP100 NTAQ1 NOD1 KDM4D MYD88 CD5 YAP1 ILDR2 POPDC3 VCAN NUTM2A SLC6A17 OCLN PYURF ALOX5 CAPN1
DPY19L2 TGFBR1 CD27 PACC1 JCAD CPLX3 PPIH SLMAP GSK3A PLEKHB1 GRSF1 MAPK10 FADS2 SAMHD1 CSF1 F2 RPE65 MYO19 GNB1 GGCT CFAP91 SNX5 MAPK13 PCLO CLEC6A
CEP97 KRABD2 NEK3 PPARGC1B ATAT1 KCNK4 CCKAR VWA1 SLC5A9 MAP3K1 DYNLT1 ALX4

Link: https://depmap.org/portal/cell_line/ACH-001701
